Rana temporaria: curated Gene Ontology annotations
Source: UniProt-GOA
Evidence codes: EXP inferred from experiment; IDA direct assay; IEP expression pattern; ISS sequence or structural similarity

G protein-coupled opsin signaling pathway (biological process, GO:0016056)
- RHO (Rhodopsin): involved in, ISS

absorption of visible light (biological process, GO:0016038)
- RHO: involved in, ISS

defense response (biological process, GO:0006952)
- RNCT (Ranacyclin-T): involved in, IDA PMID:14636071

defense response to Gram-negative bacterium (biological process, GO:0050829)
- P57104 (Temporin-1Tl): involved in, IDA PMID:31358802
- RNCT: involved in, IDA PMID:14636071

defense response to Gram-positive bacterium (biological process, GO:0050830)
- P79874 (Temporin-1Tb): involved in, IDA PMID:9022710
- P56918 (Temporin-1Tc): involved in, IDA PMID:9022710
- P57104: involved in, IDA PMID:31358802
- RNCT: involved in, IDA PMID:14636071

defense response to bacterium (biological process, GO:0042742)
- P57104: involved in, EXP PMID:12133008

defense response to fungus (biological process, GO:0050832)
- P57104: involved in, EXP PMID:12133008
- RNCT: involved in, IDA PMID:14636071

hemolysis in another organism (biological process, GO:0044179)
- P57104: involved in, EXP PMID:12133008

positive regulation of blood pressure (biological process, GO:0045777)
- P20056 (Neuromedin-U-25): involved in, IDA PMID:2592357

positive regulation of smooth muscle contraction (biological process, GO:0045987)
- P20056: involved in, IDA PMID:2592357

relaxation of muscle (biological process, GO:0090075)
- P84535 (Parvalbumin alpha): involved in, IEP PMID:16899539

transducin-mediated opsin signaling pathway (biological process, GO:0141190)
- RHO: involved in, ISS

actin cytoskeleton (cellular component, GO:0015629)
- tpm1 (Tropomyosin alpha-1 chain): located in, ISS

cytoplasm (cellular component, GO:0005737)
- P84535: located in, IDA PMID:16899539
- P84536 (Parvalbumin beta): located in, EXP PMID:16899539
- CRYAA (Alpha-crystallin A chain): located in, ISS

extracellular region (cellular component, GO:0005576)
- P79876 (Temporin-1Th): located in, EXP PMID:9022710; located in, IDA PMID:34235566
- P84535: located in, IDA PMID:16899539
- P82232 (Brevinin-1T): located in, IDA PMID:34235566
- P82233 (Brevinin-1Ta): located in, IDA PMID:34235566; located in, EXP PMID:10333736
- P79874: located in, IDA PMID:34235566; located in, IDA PMID:9022710
- C0HM29 (Temporin-1To): located in, IDA PMID:34235566
- P84536: located in, EXP PMID:16899539
- C0HM32 (Temporin-1Tr): located in, IDA PMID:34235566
- C0HM34 (Temporin-1Tt): located in, IDA PMID:34235566
- P56923 (Temporin-1Tk): located in, EXP PMID:9022710; located in, IDA PMID:34235566
- ppy (Pancreatic polypeptide): located in, ISS
- P56918: located in, IDA PMID:34235566; located in, IDA PMID:9022710
- P82740 (Ranatuerin-1T): located in, IDA PMID:34235566; located in, EXP PMID:10422869; located in, EXP PMID:10333736
- C0HM30 (Temporin-1Tp): located in, IDA PMID:34235566
- P57104: located in, EXP PMID:9022710; located in, IDA PMID:34235566
- P56919 (Temporin-1Td): located in, EXP PMID:9022710; located in, IDA PMID:34235566
- P56921 (Temporin-1Tf): located in, EXP PMID:9022710; located in, IDA PMID:34235566
- P56917 (Temporin-1Ta): located in, EXP PMID:9022710; located in, IDA PMID:34235566
- Q7LZJ8 (Bradykinin): located in, IDA PMID:34235566
- C0HM35 (Brevinin 1Tc): located in, IDA PMID:34235566
- RNCT: located in, ISS
- P56920 (Temporin-1Te): located in, EXP PMID:9022710; located in, IDA PMID:34235566
- P79875 (Temporin-1Tg): located in, EXP PMID:9022710; located in, IDA PMID:34235566
- C0HM31 (Temporin-1Tq): located in, IDA PMID:34235566
- C0HM33 (Temporin-1Ts): located in, IDA PMID:34235566

membrane (cellular component, GO:0016020)
- RHO: located in, ISS

nucleus (cellular component, GO:0005634)
- CRYAA: located in, ISS

photoreceptor disc membrane (cellular component, GO:0097381)
- RHO: located in, ISS

plasma membrane (cellular component, GO:0005886)
- RHO: located in, ISS

11-cis retinal binding (molecular function, GO:0005502)
- RHO: enables, ISS

G protein-coupled photoreceptor activity (molecular function, GO:0008020)
- RHO: enables, ISS

actin filament binding (molecular function, GO:0051015)
- tpm1: enables, ISS

calcium ion binding (molecular function, GO:0005509)
- P84535: enables, IDA PMID:16899539

channel activity (molecular function, GO:0015267)
- P57104: enables, IDA PMID:31358802

identical protein binding (molecular function, GO:0042802)
- tpm1: enables, ISS

lipid binding (molecular function, GO:0008289)
- P57104: enables, IDA PMID:11991956; enables, EXP PMID:11991956; enables, EXP PMID:31358802

protein heterodimerization activity (molecular function, GO:0046982)
- tpm1: enables, ISS

protein homodimerization activity (molecular function, GO:0042803)
- tpm1: enables, ISS
